Organism: Rattus norvegicus
Source: Rat Genome Database disease ontology annotations
Evidence codes: ISO sequence orthology

Genes annotated directly (1):
- Pign (phosphatidylinositol glycan anchor biosynthesis, class N): ISO from OMIM; ISO from ClinVar PMID:16199547

Disease: multiple congenital anomalies-hypotonia-seizures syndrome 1
A multiple congenital anomalies-hypotonia-seizures syndrome that is characterized by neonatal hypotonia, lack of psychomotor development, seizures, dysmorphic features, and variable congenital anomalies involving the cardiac, urinary, and gastrointestinal systems and has material basis in homozygous mutation in the PIGN gene on chromosome 18q21.
Identifier: DOID:0080138
Synonyms: glycosylphosphatidylinositol biosynthesis defect 3; GPIBD3; MCAHS1
Parent terms: is a autosomal recessive disease; is a multiple congenital anomalies-hypotonia-seizures syndrome
